# phenylketonuria

Organism: Homo sapiens
Source: DISEASES (Jensen lab), knowledge channel; confidence from 1 to 5

An amino acid metabolic disorder that is characterized by a mutation in the gene for the hepatic enzyme phenylalanine hydroxylase (PAH), rendering it nonfunctional.

Genes annotated directly (4):
- PTS (6-pyruvoyltetrahydropterin synthase): confidence 4, UniProtKB-KW
- PAH (phenylalanine hydroxylase): confidence 5, MedlinePlus | confidence 4, UniProtKB-KW
- GCH1 (GTP cyclohydrolase 1): confidence 4, UniProtKB-KW
- QDPR (quinoid dihydropteridine reductase): confidence 4, UniProtKB-KW

Identifier: DOID:9281
Synonyms: atypical phenylketonuria; atypical PKU; BH4 deficiency; classical phenylketonuria; Folling's disease; Folling Disease
Parent terms: is a Metabolic Brain Diseases, Inborn; is a amino acid metabolic disorder
